Organism: Aspergillus nidulans FGSC A4
Source: Gene Ontology annotations
Aspect: molecular function
Evidence codes: IEA electronic annotation

Genes annotated directly (1):
- ANIA_02293: enables, IEA

GO term: 1-(5-phosphoribosyl)-5-[(5-phosphoribosylamino)methylideneamino]imidazole-4-carboxamide isomerase activity
Catalysis of the reaction: 1-(5-phosphoribosyl)-5-[(5-phosphoribosylamino)methylideneamino]imidazole-4-carboxamide = 5-[(5-phospho-1-deoxy-D-ribulos-1-ylimino)methylamino]-1-(5-phospho-D-ribosyl)imidazole-4-carboxamide.
Identifier: GO:0003949
Parent terms: is a intramolecular oxidoreductase activity, interconverting aldoses and ketoses
